Gene set: hsa-miR-518e-3p
Species: Homo sapiens
Database: Enrichr library miRTarBase 2017
Set type: experimentally supported targets of a microRNA
Resource: http://mirtarbase.mbc.nctu.edu.tw/

Genes (10):
- CADPS2 (calcium dependent secretion activator 2)
- CSNK2A1 (casein kinase 2 alpha 1)
- DMGDH (dimethylglycine dehydrogenase)
- MICOS10 (mitochondrial contact site and cristae organizing system subunit 10)
- NCKAP5 (NCK associated protein 5)
- PGM2L1 (phosphoglucomutase 2 like 1)
- RUSF1 (RUS family member 1)
- TYRO3 (TYRO3 protein tyrosine kinase)
- VSNL1 (visinin like 1)
- ZNF275 (zinc finger protein 275)
